Organism: Homo sapiens
Source: Human Reference Atlas ASCT+B tables
Organ: allen brain
References: Bakken, Trygve E et al. 2021. “Comparative Cellular Analysis of Motor Cortex in Human, Marmoset and Mouse.” Nature 598 (7879): 111–19. https://doi.org/10.1038/s41586-021-03465-8.; https://doi.org/10.1038/s41586-021-03465-8

Gene markers (3):
ADAMTS17 ADAMTS20 MDFIC

Cell type: Inh L2-5 PVALB HHIPL1, allen brain
Located in: Primary motor cortex
